increased circulating glutathione level
Mus musculus, Mouse Genome Informatics, Mammalian Phenotype annotations of single-gene genotypes

increase in the amount per unit of blood of glutathione, a tripeptide compound consisting of glutamic acid attached via its side chain to the N-terminus of cysteinylglycine

Identifier: MP:0030653
Synonyms: glutathionaemia; glutathionemia; increased circulating GSH level
Parent terms: is a increased glutathione level; is a abnormal circulating glutathione level

Genes whose perturbation gives this phenotype (1):
- Ggt1 (gamma-glutamyltransferase 1): Ggt1<enu1>/Ggt1<enu1> PMID:9139708
